Relations of Homo sapiens TECR in MSigDB transcription factor motif sets, through Pathway Commons

TECR has its expression controlled by NRF1; STAT1; STAT2; TBP.